PMC2820080__F5
Homo sapiens, Harmonizome dataset PFOCR Pathway Figure Associations 2023

Transcriptome Profiles of Carcinoma-in-Situ and Invasive Non-Small Cell Lung Cancer as Revealed by SAGE (Pathway Figure Optical Character Recognition, )

Study: PMC2820080
Link: https://pfocr.wikipathways.org/figures/PMC2820080__F5.html
Set type: pathway

Genes (8):
- PHYHIP (phytanoyl-CoA 2-hydroxylase interacting protein)
- PC (pyruvate carboxylase)
- PSMD2 (proteasome 26S subunit ubiquitin receptor, non-ATPase 2)
- IDS (iduronate 2-sulfatase)
- RARRES2 (retinoic acid receptor responder 2)
- ALDOC (aldolase, fructose-bisphosphate C)
- PLAT (plasminogen activator, tissue type)
- ECE2 (endothelin converting enzyme 2)
